SCN2A (Homo sapiens): relations recorded in curated interaction databases

SCN2A interacts with ANK3 (HPRD) [PMID 12036953]; ARHGEF10L (IntAct/HPRD) [PMID 16169070]; ATP5F1A (IntAct/BioGRID) [PMID 30021884]; ATP5PD (IntAct/BioGRID) [PMID 30021884]; CALM2 (IntAct) [PMID 25232683]; EZH2 (BioGRID) [PMID 36517590]; FGF13 (IntAct) [PMID 25232683]; MPP3 (IntAct/HPRD) [PMID 16169070]; RNF130 (IntAct/HPRD) [PMID 16169070]; SCN4B (HPRD) [PMID 12930796].
SCN2A is in a complex with SCN2B (CORUM) [PMID 26894959].